# misfolded protein transport

Organism: Saccharomyces cerevisiae S288C
Source: Gene Ontology annotations
Aspect: biological process
Evidence codes: IMP mutant phenotype

The directed movement of misfolded proteins in a cell, including the movement of proteins between specific compartments or structures within a cell.

Genes annotated directly (3):
- DER1 (derlin): involved in, IMP PMID:24292014
- SEC61 (translocon subunit SEC61): involved in, IMP PMID:24314051
- SIS1 (type II HSP40 co-chaperone SIS1): involved in, IMP PMID:23791384

Identifier: GO:0070843
Parent terms: is a intracellular protein transport
